Organism: Macaca mulatta
Source: Gene Ontology annotations
Aspect: biological process
Evidence codes: IEA electronic annotation

Genes annotated directly: involved in, IEA (8):
- FXYD4
- FXYD3
- CLDN10 (claudin 10)
- FXYD7
- FXYD6
- FXYD1
- FXYD5
- A0A5F7ZEM1

Further genes annotated to more specific terms (189):
A0A5F8APL3, ACTN2, AFG3L2, AHCYL1, AKAP6, AMIGO1, ANK2, ANO6, APLNR, ATP1B1, ATP1B2, ATP1B3, ATP2B1, ATP8B1, B2M, BPIFA1, CA2, CACNA1D, CACNA2D1, CACNB1, CACNB2, CACNG1, CACNG6, CALHM1, CALM1,
CALM2, CALM3, CALML3, CAPN3, CASQ1, CASQ2, CASR, CAV3, CBARP, CCL3, CCL5, CCR1, CD19, CD84, CEMIP, CLIC2, COMMD1, CRACR2A, CTNNB1, CX3CL1, CXCL10, CXCL11, CXCL12, DIAPH1, DLG1,
DMXL2, DPP10, DPP6, DRD1, EFHB, EGF, EPO, F2, F2R, F2RL3, F6ZX97, FCRL3, FFAR1, FHL1, FKBP1A, FKBP1B, FLNA, FYN, GABRE, GCG, GNB2, GPD1L, GPER1, GRAMD2A, GRIN3B,
GRM6, GSTM4, HAMP, HEPH, HFE, HOMER1, HOMER2, HOMER3, HTR1A, HTR1B, INPP5K, ISCU, JPH1, JPH2, JPH3, JPH4, KCNAB2, KCNE3, KCNE5, KCNG3, KCNG4, KCNH2, KCNIP1, KCNIP2, KCNIP3,
KCNIP4, KCNJ1, KCNK16, KCNN4, KCNQ1, KCNS1, KCNS2, KIF5B, KISS1R, LACRT, LGALS3, LILRA5, LILRB1, LOC114669762, MCUB, MMP9, MRPS6, MS4A1, MYLK, NEDD4, NEDD4L, NEK4, NKAIN1, NKAIN2, NKAIN3,
NKAIN4, NOS1, NPPA, NPSR1, ORAI1, OSR1, OXSR1, P2RX4, P2RX7, PACSIN3, PCSK9, PDGFB, PDGFRB, PDPK1, PER1, PKD2, PLCG1, PLN, PML, PRNP, PSEN2, PTK2B, PTPN3, RAB11B, RANGRF,
RYR2, SARAF, SCN10A, SCN1B, SCN2B, SCN3B, SCN4B, SCN5A, SCN9A, SESTD1, SLC30A1, SLC30A6, SLC31A2, SLC8B1, SNCA, SPG7, SPINLW1, SRI, STIM1, STIM2, STK39, TCAF1, TCAF2, THY1, TMX1,
TRAPPC1, TREM2, TRPC1, TRPC3, TRPV2, UBASH3B, UCP2, WFS1, WNK1, WNK2, WNK3, WNK4, WWP2, YWHAE

GO term: regulation of monoatomic ion transport
Any process that modulates the frequency, rate or extent of the directed movement of charged atoms or small charged molecules into, out of or within a cell, or between cells, by means of some agent such as a transporter or pore.
Identifier: GO:0043269
Parent terms: is a regulation of transport
Regulates: regulates monoatomic ion transport
Child terms with annotated genes: regulation of metal ion transport (180); regulation of serotonin secretion (3); regulation of monoatomic ion transmembrane transport (133); positive regulation of monoatomic ion transport (80); negative regulation of monoatomic ion transport (37); regulation of monoatomic anion transport (6)
